Organism: Homo sapiens
Source: miEAA, miRPathDB Reactome mature

microRNAs (3):
- hsa-miR-647
- hsa-miR-662
- hsa-miR-7160-3p

microRNA set: Synthesis of bile acids and bile salts
